GO term: negative regulation of lipid transport
Species: Mus musculus
Database: Gene Ontology annotations
Description: Any process that stops, prevents, or reduces the frequency, rate or extent of the directed movement of lipids into, out of or within a cell, or between cells, by means of some agent such as a transporter or pore.
Identifier: GO:0032369
Synonyms: down regulation of lipid transport; down-regulation of lipid transport; downregulation of lipid transport
Parent terms: is a regulation of lipid transport; is a negative regulation of transport; is a negative regulation of lipid localization
Regulates: negatively regulates lipid transport
Child terms with annotated genes: negative regulation of sterol transport (15); negative regulation of intracellular lipid transport (2); negative regulation of lipid transport across blood-brain barrier (1); negative regulation of fatty acid transport (10); negative regulation of steroid hormone secretion (6); negative regulation of testosterone secretion (1); negative regulation of phospholipid transport (2)
Aspect: biological process
Evidence codes: IDA direct assay; IEA electronic annotation; ISO sequence orthology; ISS sequence or structural similarity

Genes annotated directly (5):
- Hbp1 (high mobility group box transcription factor 1): involved in, IDA (occurs in macrophage; part of cellular response to reactive oxygen species) PMID:24675724
- Itgav (integrin alpha V): involved in, ISS; IEA; ISO
- Itgb3 (integrin beta 3): involved in, IEA; ISO
- Nr1h2 (nuclear receptor subfamily 1, group H, member 2): involved in, ISO
- Nr1h3 (nuclear receptor subfamily 1, group H, member 3): involved in, IEA; ISO

Further genes annotated to more specific terms (33):
- Abca2 (ATP-binding cassette, sub-family A member 2)
- Acsl4 (acyl-CoA synthetase long-chain family member 4)
- Adipoq (adiponectin, C1Q and collagen domain containing)
- Agtr2 (angiotensin II receptor, type 2)
- Akt1 (Akt serine/threonine kinase 1)
- Akt2 (Akt serine/threonine kinase 2)
- Apoa2 (apolipoprotein A-II)
- Apoc1 (apolipoprotein C-I)
- Apoc2 (apolipoprotein C2)
- Apoc3 (apolipoprotein C-III)
- Apoe (apolipoprotein E)
- Atp5pf (ATP synthase peripheral stalk subunit F6)
- Cry1 (cryptochrome circadian regulator 1)
- Cry2 (cryptochrome circadian regulator 2)
- Cyp4f15 (cytochrome P450, family 4, subfamily f, polypeptide 15)
- Egf (epidermal growth factor)
- Fis1 (fission, mitochondrial 1)
- Hrh2 (histamine receptor H2)
- Igfbp3 (insulin-like growth factor binding protein 3)
- Irak1 (interleukin-1 receptor-associated kinase 1)
- Irs2 (insulin receptor substrate 2)
- Kcnk9 (potassium channel, subfamily K, member 9)
- Mapk3 (mitogen-activated protein kinase 3)
- Nfkbia (nuclear factor of kappa light polypeptide gene enhancer in B cells inhibitor, alpha)
- Nrg1 (neuregulin 1)
- Pcsk9 (proprotein convertase subtilisin/kexin type 9)
- Pla2g10 (phospholipase A2, group X)
- Ptpn11 (protein tyrosine phosphatase, non-receptor type 11)
- Rpl36 (ribosomal protein L36)
- Shh (sonic hedgehog signaling molecule)
- Srebf2 (sterol regulatory element binding factor 2)
- Thbs1 (thrombospondin 1)
- Tspo (translocator protein)
